Organism: Drosophila melanogaster
Source: FlyEnrichr library GO Biological Process GeneRIF Predicted zscore
Set type: genes predicted for the term from their co-expression with genes already linked to it

Genes (20):
- Vang (Van Gogh)
- Spc105R (Spc105-related)
- XNP (XNP)
- SMC1 (Structural maintenance of chromosomes 1)
- Ge-1 (Ge-1)
- cos (costa)
- Brf (Brf RNA polymerase III subunit)
- Cul4 (Cullin 4)
- BubR1 (Bub1-related kinase)
- Klp61F (Kinesin-like protein at 61F)
- Nup154 (Nucleoporin 154kD)
- Cap-D2 (CAP-D2 condensin subunit)
- cmet (CENP-meta)
- pds5 (precocious dissociation of sisters 5)
- vimar (visceral mesodermal armadillo-repeats)
- Sym (Symplekin)
- emb (embargoed)
- Iswi (Imitation SWI)
- Myb (Myb oncogene-like)
- rod (rough deal)

Set: cleavage furrow formation (GO:0036089)
